Organism: Sus scrofa
Source: Gene Ontology annotations
Aspect: biological process
Evidence codes: IEA electronic annotation; ISS sequence or structural similarity

Genes annotated directly (4):
- NOTCH1 (notch receptor 1): involved in, IEA
- EDN1 (endothelin 1): involved in, IEA
- FSHR (follicle stimulating hormone receptor): involved in, IEA; ISS
- EDNRA (endothelin receptor type A): involved in, IEA

GO term: cellular response to follicle-stimulating hormone stimulus
Any process that results in a change in state or activity of a cell (in terms of movement, secretion, enzyme production, gene expression, etc.) as a result of a follicle-stimulating hormone stimulus.
Identifier: GO:0071372
Synonyms: cellular response to follicle stimulating hormone stimulus; cellular response to FSH stimulus
Parent terms: is a response to follicle-stimulating hormone; is a cellular response to gonadotropin stimulus
